Organism: Homo sapiens
Source: Harmonizome dataset DISEASES Text-mining Gene-Disease Association Evidence Scores
Set type: disease
Association: gene-disease associations from automated text-mining of biomedical literature
Measurement: association by text-mining

Genes (52):
ALDH5A1, ABAT, AKR7A2, CNDP1, ALDH6A1, ALDH1B1, ALDH9A1, GABBR1, GAD2, GAD1, D2HGDH, CSAD, ALDH3A2, ALDH4A1, ATP2B3, PNPO, ALDH2, ALDH1A1, ALDH7A1, ATP2B2, ADSL, SPR, DCDC2, ANKK1, HMGCL,
KIAA0319, CRAT, ALDH3A1, ADH5, MCPH1, CHRM2, GCDH, DTNBP1, PHGDH, ASPA, OGDH, SLC6A1, TH, A1BG, LATS1, SLC2A1, PC, DECR1, ACO2, SKP1, GPX5, GPX4, GPX1, ELANE, DDC,
CAT, SCN2A

Set: gamma-amino butyric acid metabolism disorder
An amino acid metabolic disorder characterized by impairment of the GABA catabolic pathway. (Human Disease Ontology, DOID_0060176)
